Gene list: posterior neural tube
Species: Danio rerio
Database: FishEnrichr library Anatomy GeneRIF
Set type: genes linked to the term through PubMed papers that mention both

Genes (28):
- brd2a (bromodomain containing 2a)
- crb1 (crumbs cell polarity complex component 1)
- crb2a (crumbs cell polarity complex component 2a)
- crb2b (crumbs cell polarity complex component 2b)
- eve1 (even-skipped-like1)
- gbx1 (gastrulation brain homeobox 1)
- gli1 (GLI family zinc finger 1)
- gli2a (GLI family zinc finger 2a)
- hoxb1b (homeobox B1b)
- kif11 (kinesin family member 11)
- kif7 (kinesin family member 7)
- lgr4 (leucine rich repeat containing G protein-coupled receptor 4)
- lgr6 (leucine rich repeat containing G protein-coupled receptor 6)
- lhx2b (LIM homeobox 2b)
- lhx9 (LIM homeobox 9)
- map1b (microtubule-associated protein 1B)
- mmp25b (matrix metallopeptidase 25b)
- nr4a2b (nuclear receptor subfamily 4, group A, member 2b)
- olig2 (oligodendrocyte lineage transcription factor 2)
- pals1a (protein associated with LIN7 1, MAGUK p55 family member a)
- prdm12b (PR domain containing 12b)
- ptk7b (protein tyrosine kinase 7b)
- rtn4a (reticulon 4a)
- rtn4b (reticulon 4b)
- smad3a (SMAD family member 3a)
- smad3b (SMAD family member 3b)
- tcf7l1a (transcription factor 7 like 1a)
- wnt8a (wingless-type MMTV integration site family, member 8a)
